Disease: Antibody Deficiency Syndrome
Species: Homo sapiens
Database: DisGeNET, all sources
UMLS: C0003257
Class: Disease or Syndrome

Score 0.3 or more (17):
- C1QB (complement C1q B chain)
- C3 (complement C3)
- C4A (complement C4A (Chido/Rodgers blood group))
- C5 (complement C5)
- C8A (complement C8 alpha chain)
- C8B (complement C8 beta chain)
- C9 (complement C9)
- CACNA1C (calcium voltage-gated channel subunit alpha1 C)
- CD3E (CD3 epsilon subunit of T-cell receptor complex)
- CD36 (CD36 molecule (CD36 blood group))
- CFD (complement factor D)
- DNMT3B (DNA methyltransferase 3 beta)
- CFH (complement factor H)
- LEPR (leptin receptor)
- ZAP70 (zeta chain of T cell receptor associated protein kinase 70)
- FCN3 (ficolin 3)
- EPG5 (ectopic P-granules 5 autophagy tethering factor)

Score below 0.1, mostly text-mined (4):
- TNFRSF13B (TNF receptor superfamily member 13B)
- CD28 (CD28 molecule)
- CD81 (CD81 molecule)
- ICOS (inducible T cell costimulator)
